Organism: Homo sapiens
Source: Harmonizome dataset GeneRIF Biological Term Annotations
Set type: biological term
Association: gene-biological term associations from literature-supported statements describing functions of genes
Measurement: association by literature curation

Genes (635):
APOB, ATM, BAG6, HMGA2, CD36, CYBA, TPH1, ZRSR2, ACSM1, LTA4H, MPDZ, FXN, BARD1, PTEN, PRG2, CFI, SLC6A4, RAD51, ELMO1, ELF5, IL15, NRG3, BACE1, GHR, PRSS1,
SNRNP48, HLA-B, FASLG, MID1, SCAPER, OPN1LW, CTCFL, CCKBR, SLC34A3, GSDMB, GC, IFNGR1, U2AF1, ERG, FER, GRIN1, LAMA2, GABRB3, SPTA1, SFTPB, DPP6, APOE, PARK7, FLT1, TMC1,
HNRNPR, TGFBR2, NPHP4, MDM2, EVA1C, RB1CC1, MEN1, SYTL2, ELF4, SERPINE1, KLK12, PCLO, ALB, MEST, GNAL, IL1R1, LTF, PLAU, PSMC4, SLC37A4, PLAUR, THRB, WT1, SLC23A2, GADD45B,
GRHL2, CAPN3, PPARG, FANCA, LTA, CREB3L2, SNRPE, GGCX, NPHS1, MAST3, SMAD4, NR3C1, FGFR2, ALAS2, MRAP, TNF, GH1, PRDM16, HMBS, MYO15A, CYP46A1, AQP5, ERCC4, SEMA6A, CRP,
RB1, NOD1, F5, LIPC, MIR338, MGMT, FOXP3, GPX4, PRKN, MAOB, ETS1, GALNS, CTSK, MYC, TRAPPC2, BRCA1, ELP1, ACSL4, HSD3B1, XK, IFNA1, CALR, NTRK1, MYO7A, SORL1,
ESR1, PGR, APOC3, RNU4ATAC, ZAP70, PGBD3, NFATC1, RUNX1, PDGFRA, CDH13, POMGNT1, MIR126, IL7R, AXIN1, KL, EXT1, ATP6V0D1, GARIN1A, ERBB4, ABCG2, HNRNPA1, FLNB, XPC, CR1, HIF1A,
CHRNA1, CELF4, DPYD, BCL11A, NR1H2, KRT18, KLC1, GALNT3, RNPC3, PPARA, SERINC5, CYP2D6, ARHGAP4, CPEB3, RRAD, ACAD9, IGF1, LPL, ATXN10, NPPC, PC, CYP1A1, G6PD, ACAT1, RET,
SLC26A4, IRF1, IGF2BP1, TNFRSF10C, SOX9, LHX3, HSD11B2, OCA2, TNNT2, FMR1, SREBF2, UGT1A1, CPSF1, MAPT, GCK, DNMT1, HGF, TGM1, RECQL4, ETV6, SLC11A1, LAMP2, SLC22A12, CXCR5, TECTA,
GCFC2, BAZ2A, HLA-DRB1, KIT, NCS1, COL5A1, SRSF2, THPO, EVC2, GBA1, SORCS1, STARD7, GHRHR, MSH5, ATR, ETS2, NSD2, TARDBP, IL1B, MACIR, SAP30, HLA-F, SOD1, CEBPB, LRRTM3,
APBB1, NEWENTRY, APP, CYP21A2, CREB1, PAX2, ADH7, FPR2, SIGLEC10, HSD3B2, GIGYF1, EGFR, CYP19A1, FGFR4, VHL, SMAD3, CARTPT, MAPK1, STX1A, APC, XRCC6, VWF, NR1I2, PIK3CG, IL12B,
CD44, HLA-DQB1, TFAP2B, HBD, PTPN3, F12, CTSB, CRYBA1, TLR2, KCNH2, AGL, COPG2IT1, EFHC1, ABCD1, RLBP1, NR0B1, PDCD1, SH3D19, ALK, TFPI2, DEFB103B, CDKN2B-AS1, FGD1, IKZF1, HDC,
TSHB, PUF60, AAAS, STAT1, CDH1, ARID5B, CALCR, GRN, GAN, CCK, GSTM3, CYBB, JAK3, HPRT1, TNFRSF1A, PCGF2, NTRK3, RGS4, CCN1, ERBB2, SMN1, STAT5A, PLP1, LMBR1, SNAP25,
SERPING1, REST, SLC1A2, GABBR1, NES, PTBP1, GSDME, ERCC6, GPBP1, SHH, EGFL7, HBA2, SNAI1P1, BMPR2, CTCF, FGB, MSX1, HNRNPL, PROZ, SLC14A1, TPP1, ALPL, MTHFR, ITGA2B, NFKB2,
COL6A2, INSR, FBN1, WWC1, SGCG, SRRT, XRCC4, DSPP, STAT2, EGR3, ADIPOQ, PTGS1, BACH2, COL3A1, GJA1, HERC2, GLB1, CYP27B1, PAH, MYOC, NRG1, ZMYND11, C9orf72, IL6, WNT10A,
YBX1, DHFR, NOTCH1, OXCT1, SYP, BPI, FLCN, ALOX5, FADS2, VEGFA, VCAN, APOA1, GAD2, CETP, COL2A1, PCID2, RELA, RP2, PRDM1, MIR137, DUSP6, GANAB, BRCA2, HSPA5, PROS1,
SEC31A, JUN, TFPI, STK11, F3, AVPR2, FLNA, BSCL2, POLG, SNCA, NR4A2, CFTR, DRD2, PLG, ASB15, GYPA, ESR2, SLC22A1, OXT, MST1R, ADRA1A, PRPH2, ERBB3, FGA, DCLK1,
HRAS, CCDC122, CD14, MSR1, CHI3L1, PTPN22, ABCA1, CASR, GATA1, MICB, DLX4, IGFBP7, ACVRL1, SMN2, IL33, SREBF1, GADD45A, DISC1, RAPGEF1, HSPG2, PITPNA, WNK1, FGG, IFNG, PAX6,
OPRK1, CREM, EFCAB14, PMM2, APOA4, KMT5C, GCH1, CLCN1, SPARC, BHMT, ADAMTS13, ITGB3, TGFB1, MSH2, ATP6V1B1, ATP2A2, SYK, CLEC16A, PPP1R13L, GATA2, SLC3A1, P2RX7, HBB, STH, FTO,
SLC31A1, SLC30A8, MIER1, TNNI1, ELANE, HMOX1, GSTZ1, DLX6, ENO1, SMARCA4, TOMM40, SSRP1, MARK3, CYP4V2, EWSR1, HMGCR, DBI, VDR, BCL6, PCBP2, IL4, CCND2, AGRP, NOS1, LRP1,
MZF1, PTGFR, ACE, TP73, IL1RN, BTC, CYP11B1, NR5A1, BMPR1A, PMS2, GNAS, NOS3, AP1S2, OGG1, HLA-G, CDH3, FHIT, FADS1, FERMT1, KCNQ1, TPR, BICC1, LOC389607, CDH23, SOD2,
CHRNA3, UTRN, ISCU, HSPB1, STAT5B, A4GALT, UBE3B, CTDP1, OSBPL8, HLA-E, PRR11, ENG, SOAT2, CALCRL, H3-3A, SLCO1B3, MMP13, NR2F2, CASP2, MDK, CD38, YWHAZ, DLG4, TPMT, PCBP3,
NINJ2, PML, DMD, MLH1, RELN, EVL, YARS2, YY1, PTGS2, CCL5, AKR1C3, IRF5, TOP1, CXCR4, KDR, SLC2A1, CNBP, TP53, PTPRG, CRYBG2, USB1, THAP1, ACTG2, LRP5, COL1A2,
F13A1, MAP2K4, COMT, MYBPC3, CCKAR, F11R, SRSF4, SMAD1, COL1A1, PIGR, FBXO17, MYB, EGLN3, CASP6, TYMS, USF1, PPOX, HSPA4, MIR335, CD69, RWDD3, NTM, PTPN11, SATB1, MPC1,
PTGDS, CYP3A4, CCL2, AGT, CHD7, CYP11B2, IL21, AP4M1, NPC1, MIR33A, PKP1, SF1, NFKB1, CHM, CHRNA4, HLA-DRA, TFAP4, NBN, RYK, PCDH17, KDM4B, ENPP1, ARID3A, ANGPT2, IQGAP2,
RPS26, AIRE, DBR1, SPRED1, BTK, F8, UST, SLC6A3, ASXL2, FST, CYP1A2, TMF1, OPTN, PNPLA6, MAP3K7, JAZF1, VIM, OPA1, CACNA1A, SIM1, ADIPOR1, LRP2, LAG3, GOLGA8F, RHD,
VKORC1, TBX19, EDN1, HNF1A, KDM2B, NRP1, IDO1, FAS, CDKN2A, LDLR

Gene list: intron
